Compound: PD004949
Species: Homo sapiens
Database: Probes & Drugs

Targets (4):
- AKT2 (AKT serine/threonine kinase 2): biochemical pActivity 5.16
- PRKACA (protein kinase cAMP-activated catalytic subunit alpha): biochemical pActivity 5.28
- PRKACB (protein kinase cAMP-activated catalytic subunit beta): biochemical pActivity 5.28
- PRKACG (protein kinase cAMP-activated catalytic subunit gamma): biochemical pActivity 5.28
